NONHSAG054375
Homo sapiens, miEAA, NPInter mature

microRNAs (3):
- hsa-miR-1271-3p
- hsa-miR-296-3p
- hsa-miR-665
